# 19658189-TableS9b

Organism: Homo sapiens
Source: Harmonizome dataset GeneSigDB Published Gene Signatures
Set type: PubMedID
Association: gene-PubMedID associations by PubMedID of publication reporting gene signature
Measurement: association by data aggregation

Genes (92):
ACTA2 ACTN2 ADRB2 AGO3 ANKRD1 ATP6V1D BAG3 BMP7 CALD1 CAMK2D CAV2 CCSAP CD58 CDH2 CLIC5 CNN1 COL4A3 CPEB2 CYCS DTNA DUSP10 EPHA2 GADD45A GCNA HBEGF
HSPB1 HSPB8 ITGAV ITGB1 JAK2 JAZF1 KCNMB1 KLHDC8B LDLRAD4 LMO7 LRRC2 LRRC73 LRRFIP2 MGST2 MSRB3 MXRA7 MYBPC3 MYBPHL MYH11 MYH6 MYH7 MYH7B MYL2 MYL3 MYL4
MYL7 MYL9 MYO18A MYO18B NDFIP2 NDUFS1 NES NKIRAS1 NPPA NPPB PALLD PCGF5 PDLIM7 PEA15 PTPN21 RAB21 REEP3 REEP5 RHOC RIT1 RNF14 RRAGD RUNX1 SAA1 SERTAD1
SHB SLC26A9 SLC6A4 SORT1 STK38L TEX261 TLL2 TMEM25 TMOD1 TNNC1 TNNI1 TNNI3 TNNT2 TPM1 TPM2 TSPAN2 ZDHHC2

Study: PMID:19658189
Link: http://genesigdb.org/genesigdb/signaturedetail.jsp?signatureId=19658189-TableS9b
